adherens junction
Homo sapiens, Harmonizome dataset COMPARTMENTS Experimental Protein Localization Evidence Scores

A cell junction at which anchoring proteins (cadherins or integrins) extend through the plasma membrane and are attached to actin filaments. (Gene Ontology, GO_0005912)

Set type: cellular component
Association: protein-cellular component associations by integrating evidence from experimental studies
Measurement: association by data aggregation

Genes (89):
- TRPC7 (transient receptor potential cation channel subfamily C member 7)
- FHL2 (four and a half LIM domains 2)
- ENAH (ENAH actin regulator)
- PDLIM7 (PDZ and LIM domain 7)
- PXN (paxillin)
- LRCH4 (leucine rich repeats and calponin homology domain containing 4)
- PLEC (plectin)
- HENMT1 (HEN methyltransferase 1)
- TUT7 (terminal uridylyl transferase 7)
- REXO2 (RNA exonuclease 2)
- CDH1 (cadherin 1)
- ZNF185 (zinc finger protein 185 with LIM domain)
- N4BP2 (NEDD4 binding protein 2)
- PRICKLE1 (prickle planar cell polarity protein 1)
- PPFIA1 (PPFI scaffold protein A1)
- TNC (tenascin C)
- SIKE1 (suppressor of IKBKE 1)
- PDLIM5 (PDZ and LIM domain 5)
- PNMA1 (PNMA family member 1)
- LIMA1 (LIM domain and actin binding 1)
- EBAG9 (estrogen receptor binding site associated antigen 9)
- LASP1 (LIM and SH3 protein 1)
- LUC7L3 (LUC7 like 3 pre-mRNA splicing factor)
- GCLM (glutamate-cysteine ligase modifier subunit)
- ARAP2 (ArfGAP with RhoGAP domain, ankyrin repeat and PH domain 2)
- GPBP1L1 (GC-rich promoter binding protein 1 like 1)
- FCMR (Fc mu receptor)
- VASP (vasodilator stimulated phosphoprotein)
- USP40 (ubiquitin specific peptidase 40)
- MYO5A (myosin VA)
- MYH6 (myosin heavy chain 6)
- MYH7 (myosin heavy chain 7)
- IGFLR1 (IGF like family receptor 1)
- AATF (apoptosis antagonizing transcription factor)
- HSH2D (hematopoietic SH2 domain containing)
- ZYX (zyxin)
- BCAR1 (BCAR1 scaffold protein, Cas family member)
- EIF2B2 (eukaryotic translation initiation factor 2B subunit beta)
- TIMCC (TIM double twin CX3C motif chaperone)
- RAET1E (retinoic acid early transcript 1E)
- ILK (integrin linked kinase)
- NAV1 (neuron navigator 1)
- COP1 (COP1 E3 ubiquitin ligase)
- RASAL2 (RAS protein activator like 2)
- PARVA (parvin alpha)
- SENP1 (SUMO specific peptidase 1)
- ITGAV (integrin subunit alpha V)
- CNTD1 (cyclin N-terminal domain containing 1)
- TEKT2 (tektin 2)
- C2CD4B (C2 calcium dependent domain containing 4B)
- SNX32 (sorting nexin 32)
- PLAAT1 (phospholipase A and acyltransferase 1)
- TADA1 (transcriptional adaptor 1)
- AJM1 (apical junction component 1 homolog)
- NUP214 (nucleoporin 214)
- ABCB1 (ATP binding cassette subfamily B member 1)
- SLC4A7 (solute carrier family 4 member 7)
- ARL2 (ARF like GTPase 2)
- GPATCH2 (G-patch domain containing 2)
- SORBS1 (sorbin and SH3 domain containing 1)
- SORBS3 (sorbin and SH3 domain containing 3)
- EXD3 (exonuclease 3'-5' domain containing 3)
- FCHSD2 (FCH and double SH3 domains 2)
- FERMT2 (FERM domain containing kindlin 2)
- LRRC7 (leucine rich repeat containing 7)
- SMIM11 (small integral membrane protein 11)
- FAM222A (family with sequence similarity 222 member A)
- GLRX3 (glutaredoxin 3)
- AHDC1 (AT-hook DNA binding motif containing 1)
- TLN2 (talin 2)
- TLN1 (talin 1)
- SDC1 (syndecan 1)
- CORO2B (coronin 2B)
- ERC1 (ELKS/RAB6-interacting/CAST family member 1)
- MISP (mitotic spindle positioning)
- LMLN (leishmanolysin like peptidase)
- KIF22 (kinesin family member 22)
- GIT1 (GIT ArfGAP 1)
- LPP (LIM domain containing preferred translocation partner in lipoma)
- TAS2R42 (taste 2 receptor member 42)
- METTL27 (methyltransferase like 27)
- MRPL44 (mitochondrial ribosomal protein L44)
- TRIP6 (thyroid hormone receptor interactor 6)
- LIG4 (DNA ligase 4)
- TMEM53 (transmembrane protein 53)
- CARD6 (caspase recruitment domain family member 6)
- UBOX5 (U-box domain containing 5)
- FAF1 (Fas associated factor 1)
- RTN4R (reticulon 4 receptor)
